Set: TLK1
Species: Homo sapiens
Database: Harmonizome dataset PhosphoSitePlus Substrates of Kinases
Description: tousled-like kinase 1. The protein encoded by this gene is a serine/threonine kinase that may be involved in the regulation of chromatin assembly. The encoded protein is only active when it is phosphorylated, and this phosphorylation is cell cycle-dependent, with the maximal activity of this protein coming during S phase. The catalytic activity of this protein is diminished by DNA damage and by blockage of DNA replication. Three transcript variants encoding different isoforms have been found for this gene. [provided by RefSeq, Nov 2011] (NCBI Entrez Gene Database, 9874)
Link: http://www.ncbi.nlm.nih.gov/gene/9874
Set type: kinase
Association: substrate-kinase associations from low-throughput or high-throughput phosphoproteomics data
Measurement: association by data aggregation

Genes (2):
- H3C1 (H3 clustered histone 1)
- RAD9A (RAD9 checkpoint clamp component A)
